Organism: Mus musculus
Source: miEAA, GO Annotations indirect mature

microRNAs (162):
mmu-let-7b-5p, mmu-let-7c-5p, mmu-miR-106b-5p, mmu-miR-10b-5p, mmu-miR-1187, mmu-miR-1188-5p, mmu-miR-1191a, mmu-miR-1192, mmu-miR-1195, mmu-miR-1198-5p, mmu-miR-1199-5p, mmu-miR-124-3p, mmu-miR-124-5p, mmu-miR-1264-3p, mmu-miR-126a-5p, mmu-miR-129-5p, mmu-miR-136-5p, mmu-miR-139-5p, mmu-miR-141-3p, mmu-miR-144-3p, mmu-miR-145a-5p, mmu-miR-146a-3p, mmu-miR-146a-5p, mmu-miR-146b-5p, mmu-miR-155-5p,
mmu-miR-15a-5p, mmu-miR-16-1-3p, mmu-miR-17-5p, mmu-miR-181a-5p, mmu-miR-183-5p, mmu-miR-185-5p, mmu-miR-1894-5p, mmu-miR-1903, mmu-miR-190a-5p, mmu-miR-1912-3p, mmu-miR-1929-5p, mmu-miR-1943-5p, mmu-miR-1948-3p, mmu-miR-1954, mmu-miR-1958, mmu-miR-199a-5p, mmu-miR-19a-3p, mmu-miR-200a-3p, mmu-miR-203-3p, mmu-miR-208a-3p, mmu-miR-208b-3p, mmu-miR-20a-5p, mmu-miR-210-3p, mmu-miR-2136, mmu-miR-2183,
mmu-miR-223-3p, mmu-miR-23a-3p, mmu-miR-23b-3p, mmu-miR-24-3p, mmu-miR-26a-5p, mmu-miR-26b-5p, mmu-miR-297a-5p, mmu-miR-297b-5p, mmu-miR-297c-5p, mmu-miR-301b-3p, mmu-miR-3059-5p, mmu-miR-3061-3p, mmu-miR-3065-5p, mmu-miR-3067-5p, mmu-miR-3078-5p, mmu-miR-3089-5p, mmu-miR-30e-5p, mmu-miR-31-5p, mmu-miR-326-3p, mmu-miR-329-3p, mmu-miR-330-5p, mmu-miR-335-3p, mmu-miR-340-5p, mmu-miR-344d-3p, mmu-miR-344e-3p,
mmu-miR-3473a, mmu-miR-3473c, mmu-miR-34a-3p, mmu-miR-34a-5p, mmu-miR-34b-3p, mmu-miR-34b-5p, mmu-miR-34c-5p, mmu-miR-3572-3p, mmu-miR-362-3p, mmu-miR-369-3p, mmu-miR-374b-5p, mmu-miR-374c-5p, mmu-miR-376b-3p, mmu-miR-380-3p, mmu-miR-3963, mmu-miR-3971, mmu-miR-410-3p, mmu-miR-425-5p, mmu-miR-434-3p, mmu-miR-448-3p, mmu-miR-449a-5p, mmu-miR-450b-5p, mmu-miR-466a-5p, mmu-miR-466d-5p, mmu-miR-466e-5p,
mmu-miR-466f-3p, mmu-miR-466i-3p, mmu-miR-466i-5p, mmu-miR-466k, mmu-miR-466l-3p, mmu-miR-466l-5p, mmu-miR-466p-5p, mmu-miR-466q, mmu-miR-467f, mmu-miR-495-3p, mmu-miR-499-5p, mmu-miR-503-3p, mmu-miR-511-3p, mmu-miR-511-5p, mmu-miR-5119, mmu-miR-5126, mmu-miR-541-5p, mmu-miR-544-3p, mmu-miR-546, mmu-miR-615-5p, mmu-miR-669a-3-3p, mmu-miR-669a-3p, mmu-miR-669c-3p, mmu-miR-669f-3p, mmu-miR-669h-3p,
mmu-miR-669i, mmu-miR-669j, mmu-miR-669k-3p, mmu-miR-669o-3p, mmu-miR-671-3p, mmu-miR-672-3p, mmu-miR-675-3p, mmu-miR-684, mmu-miR-686, mmu-miR-687, mmu-miR-690, mmu-miR-6927-3p, mmu-miR-694, mmu-miR-6945-3p, mmu-miR-695, mmu-miR-6951-5p, mmu-miR-7013-3p, mmu-miR-7026-5p, mmu-miR-7035-3p, mmu-miR-7042-3p, mmu-miR-705, mmu-miR-712-5p, mmu-miR-713, mmu-miR-7212-3p, mmu-miR-7217-5p,
mmu-miR-7233-3p, mmu-miR-741-3p, mmu-miR-758-3p, mmu-miR-760-5p, mmu-miR-7648-5p, mmu-miR-7b-5p, mmu-miR-8118, mmu-miR-875-3p, mmu-miR-875-5p, mmu-miR-882, mmu-miR-9-5p, mmu-miR-92a-3p

microRNA set: embryonic limb morphogenesis (GO:0030326)
